# replication fork processing

Organism: Homo sapiens
Source: Harmonizome dataset GO Biological Process Annotations 2023
Set type: biological process
Association: gene-biological process associations from curated gene annotations
Measurement: association by literature curation

The process in which a DNA replication fork that has stalled (due to DNA damage, DNA secondary structure, bound proteins, dNTP shortage, or other causes) is repaired and replication is restarted. (Gene Ontology, GO_0031297)

Genes (47):
RTEL1, ASF1A, ATR, DONSON, FBH1, SETMAR, EME2, SMARCAL1, BRCA1, CDK9, ZRANB3, PARP1, KHDC3L, BRCA2, MRE11, WRN, FANCM, RAD51, MUS81, SAMHD1, BLM, MMS22L, ETAA1, TONSL, CENPX,
PCNA, OOEP, DNA2, RBBP8, EXD2, CARM1, BARD1, THOC1, ALYREF, PRIMPOL, EME1, RFWD3, TRAIP, ATRX, CENPS, DDX11, RAD50, NUCKS1, BOD1L1, NBN, GEN1, FAM111A

Link: http://amigo.geneontology.org/amigo/term/GO_0031297
